# tetrapyrrole biosynthetic process

Organism: Mus musculus
Source: Gene Ontology annotations
Aspect: biological process
Evidence codes: IEA electronic annotation; ISO sequence orthology

The chemical reactions and pathways leading to the formation of tetrapyrroles, natural pigments containing four pyrrole rings joined by one-carbon units linking position 2 of one pyrrole ring to position 5 of the next.

Genes annotated directly (1):
- Hmbs (hydroxymethylbilane synthase): involved in, IEA; ISO

Genes annotated directly: involved in, IEA (4):
Alad, Alas1, Alas2, Uros

Further genes annotated to more specific terms (23):
- Abcb10 (ATP-binding cassette, sub-family B member 10)
- Abcb6 (ATP-binding cassette, sub-family B member 6)
- Abcg2 (ATP binding cassette subfamily G member 2 (Junior blood group))
- Ank1 (ankyrin 1, erythroid)
- Atp5if1 (ATP synthase inhibitory factor subunit 1)
- Cox10 (heme A:farnesyltransferase cytochrome c oxidase assembly factor 10)
- Cox15 (cytochrome c oxidase assembly protein 15)
- Cpox (coproporphyrinogen oxidase)
- Fech (ferrochelatase)
- Flvcr1 (feline leukemia virus subgroup C cellular receptor 1)
- Fxn (frataxin)
- Hemgn (hemogen)
- Hnf1a (HNF1 homeobox A)
- Ireb2 (iron responsive element binding protein 2)
- Pgrmc1 (progesterone receptor membrane component 1)
- Ppox (protoporphyrinogen oxidase)
- Rsad1 (radical S-adenosyl methionine domain containing 1)
- Slc11a2 (solute carrier family 11 (proton-coupled divalent metal ion transporters), member 2)
- Snx3 (sorting nexin 3)
- Spta1 (spectrin alpha, erythrocytic 1)
- Sptb (spectrin beta, erythrocytic)
- Tmem14c (transmembrane protein 14C)
- Urod (uroporphyrinogen decarboxylase)

Identifier: GO:0033014
Synonyms: tetrapyrrole anabolism; tetrapyrrole biosynthesis; tetrapyrrole formation; tetrapyrrole synthesis
Parent terms: is a biosynthetic process; is a tetrapyrrole metabolic process
Child terms with annotated genes: porphyrin-containing compound biosynthetic process (28)
